Phenotype: glioblast (sensu Vertebrata)
Species: Danio rerio
Database: ZFIN single-gene phenotypes, by affected structure or process
Identifier: ZFA:0009169
Synonyms: glioblasts (sensu Vertebrata)
Parent terms: is a glioblast
Aspect: zebrafish anatomy

Genes whose perturbation gives this phenotype (5):
- fbxw7 (F-box and WD repeat domain containing 7): (increased amount) fbxw7<vu56/vu56>; vu12Tg (AB) ZDB-PUB-120507-7
- ihhb (Indian hedgehog signaling molecule b): (cell division increased occurrence) vu12Tg + MO1-ihhb ZDB-PUB-130201-8
- ypel3 (yippee-like 3): (mislocalised) ypel3<b1310/b1310>; vu16Tg; vu234Tg ZDB-PUB-200617-20
- gria4a (glutamate ionotropic receptor AMPA type subunit 4a): (cellular response to L-glutamate decreased process quality) gria4a<uva43/uva43>; uva56Tg; vu19Tg ZDB-PUB-210513-3
- glrx2 (glutaredoxin 2): (cell migration decreased process quality) vu12Tg + MO1-glrx2 ZDB-PUB-211230-29
